Organism: Mus musculus
Source: miEAA, miRTarBase mature

microRNAs (1):
- mmu-miR-425-5p

microRNA set: B3gat2
